WP_NSP1_FROM_SARS_COV_2_INHIBITS_TRANSLATION_INITIATION_IN_THE_HOST_CELL
Homo sapiens, MSigDB 2026.2.Hs, WikiPathways

nsp1 from SARS CoV 2 inhibits translation initiation in the host cell

Exact source: WP5027

Members (17):
- EIF1 (eukaryotic translation initiation factor 1)
- EIF1AX (eukaryotic translation initiation factor 1A X-linked)
- EIF2S1 (eukaryotic translation initiation factor 2 subunit alpha)
- EIF2S2 (eukaryotic translation initiation factor 2 subunit beta)
- EIF2S3 (eukaryotic translation initiation factor 2 subunit gamma)
- EIF3A (eukaryotic translation initiation factor 3 subunit A)
- EIF3B (eukaryotic translation initiation factor 3 subunit B)
- EIF3C (eukaryotic translation initiation factor 3 subunit C)
- EIF3CL (eukaryotic translation initiation factor 3 subunit C like)
- EIF3D (eukaryotic translation initiation factor 3 subunit D)
- EIF3E (eukaryotic translation initiation factor 3 subunit E)
- EIF3F (eukaryotic translation initiation factor 3 subunit F)
- EIF3G (eukaryotic translation initiation factor 3 subunit G)
- EIF3H (eukaryotic translation initiation factor 3 subunit H)
- EIF3I (eukaryotic translation initiation factor 3 subunit I)
- EIF3J (eukaryotic translation initiation factor 3 subunit J)
- EIF5 (eukaryotic translation initiation factor 5)
